# hereditary sensory and autonomic neuropathy

Organism: Homo sapiens
Source: Alliance of Genome Resources disease annotations
Evidence codes: IAGP association of genotype and phenotype; IEA electronic annotation

A neuropathy characterized by axonal atrophy and degeneration, exclusively or predominantly affecting the sensory neurons, and variable autonomic dysfunction that has material basis in an inherited mutation. Loss of pain and temperature sensation is an early and predominant, but not universal, symptom.

Associated genes (6):
- CCT4 (chaperonin containing TCP1 subunit 4): implicated via orthology, IEA based on Cct4 (Rno)
- NTRK1 (neurotrophic receptor tyrosine kinase 1): implicated, IAGP PMID:19250380; IAGP PMID:19651702; IAGP PMID:18322713; 2 more
- KIF1A (kinesin family member 1A): implicated, IAGP PMID:21820098; IAGP PMID:25265257
- WNK1 (WNK lysine deficient protein kinase 1): implicated, IAGP PMID:15060842
- SPTLC1 (serine palmitoyltransferase long chain base subunit 1): implicated via orthology, IEA based on Spt-I (Dme)
- DNMT1 (DNA methyltransferase 1): implicated, IAGP PMID:21532572

Further genes annotated to more specific terms (15):
ATL1, ATL3, CCT5, DST, ELP1, ELP3, NGF, PRDM12, RETREG1, RFC1, SCN11A, SPTLC2, SPTLC3, TECPR2, ZFHX2

Identifier: DOID:0050548
Synonyms: congenital sensory neuropathies; congenital sensory neuropathy; hereditary sensory and autonomic neuropathies; hereditary sensory neuropathies; hereditary sensory neuropathy; hereditary sensory radicular neuropathy
Parent terms: is a polyneuropathy; is a neuropathy; is a Nervous System Heredodegenerative Disorders; is a Nervous System Malformations
Child terms with annotated genes: autosomal recessive sensory neuropathy with spastic paraplegia (1); hereditary sensory and autonomic neuropathy type 5 (1); congenital insensitivity to pain with anhidrosis (1); cerebellar ataxia, neuropathy, and vestibular areflexia syndrome (1); hereditary sensory and autonomic neuropathy type 7 (1); hereditary sensory and autonomic neuropathy type 6 (1); hereditary sensory and autonomic neuropathy type 8 (1); hereditary sensory and autonomic neuropathy type 2 (3); hereditary sensory and autonomic neuropathy type 1 (6); Marsili syndrome (1); hereditary sensory and autonomic neuropathy type 9 (1); familial dysautonomia (2)
